Organism: Homo sapiens
Source: Rat Genome Database disease ontology annotations
Evidence codes: EXP inferred from experiment; IAGP association of genotype and phenotype; ISS sequence or structural similarity

Genes annotated directly (9):
- SLC9A6 (solute carrier family 9 member A6): EXP from CTD; IAGP from ClinVar; IAGP from OMIM; 10 more
- RMND1 (required for meiotic nuclear division 1 homolog): IAGP from ClinVar PMID:25741868
- SPTAN1 (spectrin alpha, non-erythrocytic 1): IAGP from ClinVar PMID:25741868
- SATB2 (SATB homeobox 2): IAGP from ClinVar PMID:25741868
- HIVEP2 (HIVEP zinc finger 2): IAGP from ClinVar PMID:25741868
- KIF1A (kinesin family member 1A): IAGP from ClinVar PMID:25741868
- SMARCE1 (SWI/SNF related BAF chromatin remodeling complex subunit E1): IAGP from ClinVar PMID:25741868
- LAS1L (LAS1 like ribosome biogenesis factor): IAGP from ClinVar PMID:25741868
- CDKL5 (cyclin dependent kinase like 5): IAGP from ClinVar PMID:15492925; IAGP from ClinVar PMID:15499549; IAGP from ClinVar PMID:15689447; 30 more

Disease: Christianson syndrome
A syndromic X-linked intellectual disability characterized by microcephaly, impaired ocular movements, progressive severe global developmental delay, developmental regression, hypotonia, abnormal movements, and early-onset seizures of variable types that has material basis in mutation in hemizygous mutation in the SLC9A6 gene on chromosome Xq26.
Identifier: DOID:0060825
Synonyms: Angelman syndrome-like; Christianson type of X-linked syndromic intellectual developmental disorder; Mental Retardation, Microcephaly, Epilepsy, and Ataxia Syndrome; MRXSCH; syndromic X-linked intellectual developmental disorder, Christianson type; syndromic X-linked mental retardation, Christianson type
Parent terms: is a syndromic X-linked intellectual disability; is a X-linked dominant disease; is a microcephaly; is a ocular motility disease; is a epilepsy; is a Ataxia
